AAG-1
Homo sapiens, Probes & Drugs

Targets (6):
- EGFR (epidermal growth factor receptor): biochemical pActivity 7.17; cellular pActivity 7.17
- KDR (kinase insert domain receptor): biochemical pActivity 7.72; cellular pActivity 7.72
- PDGFRA (platelet derived growth factor receptor alpha): biochemical pActivity 7.64; cellular pActivity 7.64
- PDGFRB (platelet derived growth factor receptor beta): cellular pActivity 7.64
- TUBA1A (tubulin alpha 1a): biochemical pActivity 6.36
- TUBB2B (tubulin beta 2B class IIb): biochemical pActivity 5.62
